Organism: Homo sapiens
Source: Probes & Drugs

Targets (4):
- CYP3A4 (cytochrome P450 family 3 subfamily A member 4): biochemical pActivity 6.16
- IDO1 (indoleamine 2,3-dioxygenase 1): biochemical pActivity 6.17; cellular pActivity 6.48
- CYP2D6 (cytochrome P450 family 2 subfamily D member 6 (gene/pseudogene)): biochemical pActivity 5.02
- CYP2B6 (cytochrome P450 family 2 subfamily B member 6): biochemical pActivity 4.21

Compound: Acyl piperidine derivative 1
